# Programmed Cell Death

Organism: Rattus norvegicus
Source: Reactome, Enrichment Map gene sets
Note: members projected from human orthologs

Genes (138):
Dynll2 Tjp1 Dcc Mlkl Dynll1 Kpnb1 Cycsl3 Cflar Dsg3 Tlr4 Ube2l3 Pmaip1 Vim Chmp6 Chmp7 Dsp Gzmb Tnfrsf10b Mapk8 H1f0 Hmgb1l2 Stk26 Sfn Clspn Xiap
Cd14 Tnfsf10 Prkcq Casp3 Cycs Hsp90aa1 Gsn Chmp2b Elane Dsg1 Bid Fnta Stub1 Ppp3cc Casp6 Gas2 Rock1 Faslg Ywhab Ywhaz Ctnnb1 Nmt1 Gsdme Stk24 Mapk1
Cdc37 Bcap31 Dffa Pkp1 Fas Apip Satb1 Il18 Pdcd6ip Bmx Flot1 Oma1 Mapt Il1b Bad Itch H1f1 Traf2 LOC134483981 Ywhah Plec Gsdmd Cycsl2 Bmf Add1
Ubc Dffb Septin4 Chmp4c Birc2 Hmgb1 Ywhae Ubbl1 Dnm1l Casp8 Ubb Dsg2 Flot2 Bak1 Fadd Tjp2 Prkn Appl1 Birc3 Tradd Ocln Hmgb1l1 Hmgb2 Casp7 Acin1
H1f4 Diablol1 Mapk3 H1f2 Ppp3r1 Chmp3 Peli1 Bcl2l1 Prkcd Ticam2 Apc Sorbs2 Ticam1 Il1a Cdh1 Ywhag Opa1 Casp9 Lmna Aven H1f5 Rps27a Lmnb1 Bcl2l11 Ripk3
Ogt Ptk2 Kpna1 Bax Sptan1 Ly96 Chmp4b Sdcbp Apaf1 Chmp2a Casp1 Ripk1 Ywhaq

Identifier: R-RNO-5357801.1
